ascorbate and aldarate metabolic pathway
Homo sapiens, Rat Genome Database Pathway Ontology annotations

Those metabolic reactions involved in the synthesis, utilization and/or degradation of ascorbate and aldarate, as depicted in the KEGG diagram.

Identifier: PW:0000062
Parent terms: is a carbohydrate metabolic pathway
Evidence codes: IEA electronic annotation

Genes annotated directly: IEA from KEGG (27):
- UGT1A4 (UDP glucuronosyltransferase family 1 member A4)
- UGT1A3 (UDP glucuronosyltransferase family 1 member A3)
- UGDH (UDP-glucose 6-dehydrogenase)
- UGT1A6 (UDP glucuronosyltransferase family 1 member A6)
- UGT1A9 (UDP glucuronosyltransferase family 1 member A9)
- UGT2A1 (UDP glucuronosyltransferase family 2 member A1 complex locus)
- UGT1A1 (UDP glucuronosyltransferase family 1 member A1)
- UGT1A10 (UDP glucuronosyltransferase family 1 member A10)
- UGT2B10 (UDP glucuronosyltransferase family 2 member B10)
- ALDH3A2 (aldehyde dehydrogenase 3 family member A2)
- UGT1A8 (UDP glucuronosyltransferase family 1 member A8)
- RGN (regucalcin)
- UGT1A5 (UDP glucuronosyltransferase family 1 member A5)
- UGT2B7 (UDP glucuronosyltransferase family 2 member B7)
- UGT2A2 (UDP glucuronosyltransferase family 2 member A2)
- ALDH9A1 (aldehyde dehydrogenase 9 family member A1)
- ALDH1B1 (aldehyde dehydrogenase 1 family member B1)
- UGT2B17 (UDP glucuronosyltransferase family 2 member B17)
- UGT2B11 (UDP glucuronosyltransferase family 2 member B11)
- ALDH7A1 (aldehyde dehydrogenase 7 family member A1)
- UGT2B15 (UDP glucuronosyltransferase family 2 member B15)
- UGT2A3 (UDP glucuronosyltransferase family 2 member A3)
- ALDH2 (aldehyde dehydrogenase 2 family member)
- UGT2B28 (UDP glucuronosyltransferase family 2 member B28)
- UGT2B4 (UDP glucuronosyltransferase family 2 member B4)
- MIOX (myo-inositol oxygenase)
- UGT1A7 (UDP glucuronosyltransferase family 1 member A7)
